microRNA set: interleukin-12 receptor binding (GO:0005143)
Species: Homo sapiens
Database: miEAA, GO Annotations indirect mature

microRNAs (44):
hsa-miR-101-3p, hsa-miR-103b, hsa-miR-10a-5p, hsa-miR-125a-3p, hsa-miR-125a-5p, hsa-miR-125b-5p, hsa-miR-130a-3p, hsa-miR-130b-3p, hsa-miR-135a-5p, hsa-miR-148a-3p, hsa-miR-148b-3p, hsa-miR-152-3p, hsa-miR-16-5p, hsa-miR-195-5p, hsa-miR-204-5p, hsa-miR-21-5p, hsa-miR-216a-5p, hsa-miR-26b-5p, hsa-miR-301a-3p, hsa-miR-301b-3p, hsa-miR-335-5p, hsa-miR-3614-3p, hsa-miR-3666, hsa-miR-375-3p, hsa-miR-378a-5p,
hsa-miR-3934-5p, hsa-miR-4284, hsa-miR-4295, hsa-miR-454-3p, hsa-miR-4705, hsa-miR-4777-3p, hsa-miR-548as-3p, hsa-miR-568, hsa-miR-5692a, hsa-miR-640, hsa-miR-6511a-3p, hsa-miR-6511b-3p, hsa-miR-6736-3p, hsa-miR-6787-3p, hsa-miR-6790-3p, hsa-miR-6821-3p, hsa-miR-6854-5p, hsa-miR-764, hsa-miR-8485
